Organism: Homo sapiens
Source: Harmonizome dataset Sanger Dependency Map Cancer Cell Line Proteomics
Set type: cell line
Association: gene-cell line associations by differential expression of genes across cell lines
Measurement: protein expression by mass spectrometry

Higher abundance (97):
- ACOT13 (acyl-CoA thioesterase 13)
- ACOT7 (acyl-CoA thioesterase 7)
- ADAR (adenosine deaminase RNA specific)
- AIFM1 (apoptosis inducing factor mitochondria associated 1)
- AK2 (adenylate kinase 2)
- ALDH7A1 (aldehyde dehydrogenase 7 family member A1)
- ALPG (alkaline phosphatase, germ cell)
- AMFR (autocrine motility factor receptor)
- ANKHD1 (ankyrin repeat and KH domain containing 1)
- BAG1 (BAG cochaperone 1)
- BANP (BTG3 associated nuclear protein)
- BNIP3L (BCL2 interacting protein 3 like)
- BTN2A1 (butyrophilin subfamily 2 member A1)
- C5orf24 (chromosome 5 open reading frame 24)
- CCDC126 (coiled-coil domain containing 126)
- CDK12 (cyclin dependent kinase 12)
- CHD6 (chromodomain helicase DNA binding protein 6)
- CIZ1 (CDKN1A interacting zinc finger protein 1)
- CMTM4 (CKLF like MARVEL transmembrane domain containing 4)
- CNP (2',3'-cyclic nucleotide 3' phosphodiesterase)
- CPS1 (carbamoyl-phosphate synthase 1)
- CTSL (cathepsin L)
- CYB5B (cytochrome b5 type B)
- DDA1 (DET1 and DDB1 associated 1)
- DDX52 (DExD-box helicase 52)
- DECR1 (2,4-dienoyl-CoA reductase 1)
- DHODH (dihydroorotate dehydrogenase (quinone))
- DHRS1 (dehydrogenase/reductase 1)
- DHRS7 (dehydrogenase/reductase 7)
- DHTKD1 (dehydrogenase E1 and transketolase domain containing 1)
- DNAH11 (dynein axonemal heavy chain 11)
- EXD2 (exonuclease 3'-5' domain containing 2)
- FAM193B (family with sequence similarity 193 member B)
- FGB (fibrinogen beta chain)
- GHDC (GH3 domain containing)
- GLA (galactosidase alpha)
- GNAI1 (G protein subunit alpha i1)
- HAX1 (HCLS1 associated protein X-1)
- HIBCH (3-hydroxyisobutyryl-CoA hydrolase)
- HYCC1 (hyccin PI4KA lipid kinase complex subunit 1)
- IFT20 (intraflagellar transport 20)
- ISCA2 (iron-sulfur cluster assembly 2)
- KTN1 (kinectin 1)
- LANCL1 (LanC like glutathione S-transferase 1)
- LOC105374084
- MAP2K6 (mitogen-activated protein kinase kinase 6)
- MBD1 (methyl-CpG binding domain protein 1)
- MRPL1 (mitochondrial ribosomal protein L1)
- MRPL12 (mitochondrial ribosomal protein L12)
- MRPL40 (mitochondrial ribosomal protein L40)
- MRPL53 (mitochondrial ribosomal protein L53)
- MVB12A (multivesicular body subunit 12A)
- NDUFB3 (NADH:ubiquinone oxidoreductase subunit B3)
- NEGR1 (neuronal growth regulator 1)
- NFU1 (NFU1 iron-sulfur cluster scaffold)
- NIT1 (nitrilase 1)
- NLN (neurolysin)
- NNMT (nicotinamide N-methyltransferase)
- OR52N2 (olfactory receptor family 52 subfamily N member 2)
- PABPN1 (poly(A) binding protein nuclear 1)
- PDIA6 (protein disulfide isomerase family A member 6)
- PECAM1 (platelet and endothelial cell adhesion molecule 1)
- PECR (peroxisomal trans-2-enoyl-CoA reductase)
- PHYH (phytanoyl-CoA 2-hydroxylase)
- PNPLA6 (patatin like domain 6, lysophospholipase)
- PPAT (phosphoribosyl pyrophosphate amidotransferase)
- PPOX (protoporphyrinogen oxidase)
- PREB (prolactin regulatory element binding)
- RBM25 (RNA binding motif protein 25)
- SDE2 (spliceosome associated SDE2)
- SETD2 (SET domain containing 2, histone lysine methyltransferase)
- SF3B4 (splicing factor 3b subunit 4)
- SLC25A6 (solute carrier family 25 member 6)
- SNORA49 (small nucleolar RNA, H/ACA box 49)
- SNRNP70 (small nuclear ribonucleoprotein U1 subunit 70)
- SNRPA (small nuclear ribonucleoprotein polypeptide A)
- SNRPD1 (small nuclear ribonucleoprotein D1 polypeptide)
- SNRPD3 (small nuclear ribonucleoprotein D3 polypeptide)
- SNTB2 (syntrophin beta 2)
- STAT3 (signal transducer and activator of transcription 3)
- STRIP1 (striatin interacting protein 1)
- TIMM9 (translocase of inner mitochondrial membrane 9)
- TK2 (thymidine kinase 2)
- TNFAIP2 (TNF alpha induced protein 2)
- TOP2A (DNA topoisomerase II alpha)
- TP53BP1 (tumor protein p53 binding protein 1)
- TRIP11 (thyroid hormone receptor interactor 11)
- TRMU (tRNA mitochondrial 2-thiouridylase)
- USP9X (ubiquitin specific peptidase 9 X-linked)
- UTRN (utrophin)
- VARS2 (valyl-tRNA synthetase 2, mitochondrial)
- VMA12 (vacuolar ATPase assembly factor VMA12)
- VMA22 (vacuolar ATPase assembly factor VMA22)
- VN1R110P (vomeronasal 1 receptor 110 pseudogene)
- WFS1 (wolframin ER transmembrane glycoprotein)
- XRCC6 (X-ray repair cross complementing 6)
- ZNF281 (zinc finger protein 281)

Lower abundance (97):
ACAD8, ACOX3, AKT1S1, ANO10, AP3S2, ARFGAP3, ARIH2, ASCC1, ASPM, ATPAF1, AVEN, BCL2L12, BRD7, C9orf78, CDK5R2, CEP131, CEP170, CGGBP1, CHID1, CLMP, CMIP, CNOT10, CNOT11, COG6, COMMD8,
COMMD9, COXFA4, CTDSP1, CWC27, DHX37, DIAPH2, DNAJC2, DUS3L, DYNLL1, EZH2, FASTKD5, FOXK2, GPHN, GTF2B, GTF2F1, GTF3C3, HEG1, HEMK2, HOMER3, HSP90AB4P, IGBP1, IGSF3, ILKAP, KCMF1, KIAA1143,
LIG1, LRRFIP1, MED20, MSK32, MTFR2, MYLK, NCAPH, NLRP1, NUDT1, PDK3, PDXDC1, PEX5, PHYKPL, POLE, PREX1, PXMP2, RNF169, RPL19, RPL24, RPL29, RPL31, RPL35, RPL38, RPS23, RPS25,
RPS4X, SCARB1, SEC16A, SEC24A, SH3BP4, SLC30A7, SLC7A6OS, SNRNP27, SRSF12, SYNPO, TMEM179B, TMEM98, TPD52L1, TPMT, TRIT1, TXLNG, USP19, VAMP2, WNK1, XPC, XPOT, ZNF687

Gene list: NCI-H2030
cell line derived from Non-Small Cell Lung Carcinoma Metastasis (Cell Model Passports, SIDM00715)
Link: https://cellmodelpassports.sanger.ac.uk/passports/SIDM00715
